cortical granule
Bos taurus, Gene Ontology annotations

A secretory vesicle that is stored under the cell membrane of an egg. These vesicles fuse with the egg plasma membrane as part of egg activation and are part of the block to polyspermy.

Identifier: GO:0060473
Parent terms: is a secretory granule
Aspect: cellular component
Evidence codes: IEA electronic annotation; ISS sequence or structural similarity

Genes annotated directly (2):
- CALR (calreticulin): located in, ISS; IEA
- NLRP5 (NLR family pyrin domain containing 5): located in, ISS; IEA

Genes annotated directly: located in, IEA (5):
- HEXB (hexosaminidase subunit beta)
- ASTL (astacin like metalloendopeptidase)
- PADI6 (peptidyl arginine deiminase 6)
- LOC786974 (beta-hexosaminidase subunit beta)
- MYH9 (myosin heavy chain 9)
